Set: terminates
Species: Homo sapiens
Database: Harmonizome dataset GeneRIF Biological Term Annotations
Set type: biological term
Association: gene-biological term associations from literature-supported statements describing functions of genes
Measurement: association by literature curation

Genes (15):
- ZC3H12A (zinc finger CCCH-type containing 12A)
- LMAN2L (lectin, mannose binding 2 like)
- TGFB1 (transforming growth factor beta 1)
- AHCY (adenosylhomocysteinase)
- DICER1 (dicer 1, ribonuclease III)
- PPM1B (protein phosphatase, Mg2+/Mn2+ dependent 1B)
- MAP3K5 (mitogen-activated protein kinase kinase kinase 5)
- PTH1R (parathyroid hormone 1 receptor)
- BIRC2 (baculoviral IAP repeat containing 2)
- HTRA2 (HtrA serine peptidase 2)
- TNFRSF1B (TNF receptor superfamily member 1B)
- BRCA1 (BRCA1 DNA repair associated)
- RBBP8 (RB binding protein 8, endonuclease)
- DRD3 (dopamine receptor D3)
- CDK1 (cyclin dependent kinase 1)
